Organism: Rattus norvegicus
Source: Rat Genome Database, Mammalian Phenotype annotations

Genes whose perturbation gives this phenotype (1):
- Gria2 (glutamate ionotropic receptor AMPA type subunit 2): PMID:19160503

Further genes annotated to more specific terms (2):
- Nrg1 (neuregulin 1)
- Nr3c1 (nuclear receptor subfamily 3, group C, member 1)

Phenotype: abnormal cued conditioning behavior
anomaly in the ability of an animal to learn and remember an association between an aversive experience (the unconditioned stimulus (US), usually a shock) and a neutral stimulus (the conditioned stimulus (CS), usually an auditory cue or light flash)
Identifier: MP:0001454
Synonyms: abnormal context-trace conditioning; abnormal cued conditioning behaviour; cued conditioning anomalies; cued fear conditioning abnormalities; fear conditioning abnormalities
Parent terms: is a abnormal associative learning
Child terms with annotated genes: enhanced cued conditioning behavior (1); impaired cued conditioning behavior (1)
